# retrograde transport, endosome to Golgi (GO:0042147)

Organism: Caenorhabditis elegans
Source: WormEnrichr library GO Biological Process AutoRIF
Set type: genes linked to the term through PubMed papers that mention both

Genes (19):
- rme-1 (Dynamin-type G domain-containing protein)
- snx-3 (Sorting nexin-3)
- mig-14 (Protein wntless homolog)
- par-6 (Partitioning defective protein 6)
- lin-10 (Protein lin-10)
- toca-2 (Transducer of Cdc42-dependent actin assembly protein 2 homolog)
- pkc-3 (Protein kinase C-like 3)
- rab-6.1 (Ras-related protein rab-6.1)
- vps-35 (Vacuolar protein sorting-associated protein 35)
- toca-1 (Transducer of Cdc42-dependent actin assembly protein 1 homolog)
- snx-1 (PX domain-containing protein)
- rab-6.2 (Ras-related protein rab-6.2)
- rme-8 (J domain-containing protein)
- tgn-38 (Trans-Golgi network integral membrane protein 2)
- cdc-42 (Cell division control protein 42 homolog)
- wve-1 (WH2 domain-containing protein;Wiskott-Aldrich syndrome protein family member)
- gcy-9 (Receptor-type guanylate cyclase gcy-9)
- ipla-1 (Intracellular phospholipase A1)
- glr-1 (Glutamate receptor 1)
